Organism: Homo sapiens
Source: miRecords validated targets

Validated targets (8):
- IRS1 (insulin receptor substrate 1): PMID 18483236
- CD98: PMID 19892711
- PAK1 (p21 (RAC1) activated kinase 1): PMID 18922890
- TNK2 (tyrosine kinase non receptor 2): PMID 21156648
- EGFR (epidermal growth factor receptor): PMID 18483236, 19073608, 21156648
- SNCA (synuclein alpha): PMID 19628698
- RAF1 (Raf-1 proto-oncogene, serine/threonine kinase): PMID 19072608
- IRS2 (insulin receptor substrate 2): PMID 18483236, 21156648

microRNA: hsa-miR-7
